Compounds and their targets, DGIdb
Organism: Homo sapiens

TCMDC-124399: KCNH2 (DTC)
MMV396669: KCNH2 (DTC)
MMV000326: KCNH2 (DTC)
(-)-U-50488 METHANE SULFONATE: KCNH2 (DTC)
SPIPERONE HYDROCHLORIDE: KCNH2 (DTC)
TCMDC-124062: KCNH2 (DTC)
TCMDC-123826: KCNH2 (DTC)
MMV396794: KCNH2 (DTC)
TCMDC-123502: KCNH2 (DTC)
MMV006558: KCNH2 (DTC)
NISOXETINE HYDROCHLORIDE: KCNH2 (DTC)
LY-310762: KCNH2 (DTC)
MMV665850: KCNH2 (DTC)
TCMDC-123523: KCNH2 (DTC)
MMV000839: KCNH2 (DTC)
MMV007181: KCNH2 (DTC)
TCMDC-125281: KCNH2 (DTC)
TCMDC-123661: KCNH2 (DTC)
METHYLROSANILINE: KCNH2 (DTC)
MMV665927: KCNH2 (DTC)
TCMDC-124312: KCNH2 (DTC)
MMV665886: KCNH2 (DTC)
GNF-PF-5561: KCNH2 (DTC)
YOHIMBINE HYDROCHLORIDE: KCNH2 (DTC)
HEXAHYDRO-SILA-DIFENIDOL HCL: KCNH2 (DTC)
MMV396595: KCNH2 (DTC)
MMV006656: KCNH2 (DTC)
TCMDC-124448: KCNH2 (DTC)
TCMDC-123585: KCNH2 (DTC)
ALPRENOLOL HYDROCHLORIDE: KCNH2 (DTC)
MMV001049: KCNH2 (DTC)
MMV666687: KCNH2 (DTC)
MMV000570: KCNH2 (DTC)
SJ000260261: KCNH2 (DTC)
BENOXATHIAN HYDROCHLORIDE: KCNH2 (DTC)
TCMDC-124919: KCNH2 (DTC)
MMV666093: KCNH2 (DTC)
MMV667492: KCNH2 (DTC)
MMV006787: KCNH2 (DTC)
MMV665812: KCNH2 (DTC)
